# hereditary spastic paraplegia 77

Organism: Danio rerio
Source: Alliance of Genome Resources disease annotations
Evidence codes: IEA electronic annotation

A hereditary spastic paraplegia that has material basis in mutation in the FARS2 gene on chromosome 6p25.

Associated genes (1):
- fars2 (phenylalanyl-tRNA synthetase 2, mitochondrial): implicated via orthology, IEA based on FARS2 (Hsa), PheRS-m (Dme)

Identifier: DOID:0110822
Synonyms: autosomal recessive spastic paraplegia 77; SPG77
Parent terms: is a autosomal recessive disease; is a hereditary spastic paraplegia
